Gene set: TG(20:0/20:5(5Z,8Z,11Z,14Z,17Z)/20:1(11Z))
Species: Homo sapiens
Database: Harmonizome dataset HMDB Metabolites of Enzymes
Link: http://www.hmdb.ca/metabolites/HMDB46160
Set type: metabolite
Association: protein-metabolite associations by manual literature curation
Measurement: association by literature curation

Genes (34):
APOA1, DGAT2, APOC3, DGAT1, PNPLA3, CD36, MGLL, PLB1, PNLIPRP2, LIPG, P4HB, CPT1B, CPT2, MOGAT3, APOB, SLC27A1, APOA4, MOGAT2, APOE, LIPF, PNPLA4, MOGAT1, CPT1A, LPL, CETP,
PNLIPRP1, PNLIP, LIPA, APOA5, MTTP, CEL, LIPE, LIPC, CES1
